plasma membrane phospholipid scrambling
Schizosaccharomyces pombe, Gene Ontology annotations

The movement of a population of phospholipid molecules from one leaflet of the plasma membrane bilayer to the opposite leaflet, resulting in loss of lipid asymmetry and surface exposure of phosphatidylserine (PS) and phosphatidylethanolamine (PE).

Identifier: GO:0017121
Synonyms: PL scrambling
Parent terms: is a plasma membrane organization; is a phospholipid translocation
Aspect: biological process
Evidence codes: IBA biological aspect of ancestor; IEA electronic annotation

Genes annotated directly (4):
- SPOM_SPAPB1A10.07C (sphingolipid biosynthesis protein): involved in, IEA
- pls1 (phospholipid scramblase): involved in, IEA; IBA
- atg9 (autophagy-associated protein Atg9): involved in, IEA
- ist2 (transporter Ist2): involved in, IEA
